Transcription factor: tj (traffic jam)
Species: Drosophila melanogaster
Database: TFLink, small- and large-scale evidence

Targets (1):
- Yp1 (Yolk protein 1)
